# Meteorism

Organism: Homo sapiens
Source: Human Phenotype Ontology gene annotations

An increase in the gas content inside the bowel associated with distension of the abdomen and hydroaeric noises. The most common symptom of meteorism is a bloated sensation. It may be associated with abdominal discomfort. Some individuals may also complain of a distended stomach and excessive belching and/or passage of flatus.

Genes with this phenotype in their diseases (1):
- GUCY2C (guanylate cyclase 2C): congenital diarrhea 6 (OMIM:614616, 27/28)

Identifier: HP:6000319
Parent terms: is a Abdominal symptom
